GO term: motor neuron apoptotic process
Species: Homo sapiens
Database: Gene Ontology annotations
Description: Any apoptotic process in a motor neuron, an efferent neuron that passes from the central nervous system or a ganglion toward or to a muscle and conducts an impulse that causes movement.
Identifier: GO:0097049
Synonyms: motoneuron apoptosis
Parent terms: is a neuron apoptotic process
Aspect: biological process
Evidence codes: IBA biological aspect of ancestor; IEA electronic annotation

Genes annotated directly (4):
- FAS (Fas cell surface death receptor): involved in, IBA
- ATF2 (activating transcription factor 2): involved in, IEA
- NR3C1 (nuclear receptor subfamily 3 group C member 1): involved in, IEA
- VPS54 (VPS54 subunit of GARP complex): involved in, IEA
